Organism: Homo sapiens
Source: ChEA3 tissue library, skin
Content: genes co-expressed with the factor in samples of this tissue

Co-expressed genes (300):
ARL5A, CYP39A1, MAP3K1, APPL1, PIK3C2G, NAB1, FAM135A, DSG1, NEBL, GAN, NIPAL1, ATP7A, ARAP2, RAPGEF4, SCEL, FBXW7, MFAP3L, RMND5A, ABCA5, ZNF658B, ZNRF2, HIPK3, AFTPH, TPRG1, PGAP1,
RELCH, APLF, OSBPL8, RORA, SLC16A10, ATAD2B, RALGAPA1, AADACL2, OXR1, DSC3, ITPRID2, SLC9C1, CLASP2, PANK3, FHIP1A, SP3, EPS15, SMAD5, DLG2, MUC15, RETREG1, CNTN1, ARHGAP5, ZC3H12C, EXOC6B,
CLEC2A, PERP, ZBTB33, FCER1A, EXPH5, VPS36, PLEKHA1, BRWD1, LONRF1, SPOPL, LRRC1, NMNAT3, TMEM168, MPP7, PLEKHF2, PCF11, HOPX, FEM1B, ABCD3, RAB27B, MREG, NDFIP2, PPM1L, RPL31, TMEM106B,
RAB11A, IL33, MAF, ATL2, TIAM1, FBXL3, PEX1, RMP64, ZNF770, GATM, FAABTP, HOOK1, GALNT1, KIF21A, HACE1, DMD, ZDHHC21, MAP3K2, UBR3, GRIP1, LIPN, SMARCAD1, NHLRC2, CLCN3, CNTNAP3,
RP11-255H23.2, BTC, ZC3H6, ATG2B, MXI1, TANC1, KRT77, FAM13C, BRWD3, BCL11B, CNTNAP3B, TTC39B, IPMK, ARL4A, GRHL2, ZNF91, IDE, CMPK1, NFIB, HPGD, VAV3, CAPNS2, ABCA10, CPEB2, DOCK9,
MBTD1, SELENOP, KANSL1L, SPTLC3, DOP1A, ACOX1, L3MBTL4, FLG2, PCMTD2, PCMTD1, INTS6L, ATP11B, RNF144B, MTURN, PAIP2B, ZNF736, ENDOU, IL20RA, UBN2, CACNB4, LPAR6, ALDH3A2, P2RY1, SDR16C5, SLC19A2,
FGD4, HOMER2, ABLIM1, ST3GAL6, TNFRSF19, PEX13, PLD1, ADTRP, CHP2, TC2N, MBNL2, ELOVL7, ZC3H11A, SLC44A1, LRRK2, ATP13A4, RPS20, DSP, KIF13A, ARHGAP12, RPL22, HEATR5B, ITGA9, TMPRSS11F, UBE3A,
BCL11A, TMEM65, CD200R1, GAB1, PALMD, CD1A, PPM1A, AMY2B, RNF180, HAL, P2RY14, SPTSSB, POF1B, DAPL1, CCSER1, SESN3, SACK1B, FRG2HP, TET2, FAM76B, FRYL, RPS25, PRRG4, ID4, ITM2B,
HIPK1, RAPGEF5, LRRC8B, ANKRD46, MARCHF1, UQCRB, SRD5A1, CTDSPL2, CFAP97, BAZ2B, C5orf46, LMBRD2, ARFGEF1, BCL2, ZNF280D, FGFR2, CUL5, MPZL3, MFSD6, ABCA8, CLEC2B, PTGER3, BACH1, C21orf91, AFF1,
PPP4R3A, PARD6G, LGALSL, DMXL1, DENND4C, FBXO3, AHCYL2, SOX6, MYLIP, ZDHHC20, TBC1D4, N4BP2L1, SLC15A1, RABGAP1L, EMB, HSPA4L, CMAHP, CXADR, SLC2A13, ZNF273, RAP2A, PDCD4, SMPDL3A, CHL1, CTNNBIP1,
SUDS3, CLIP1, CNOT6L, TAF4B, EGLN1, NACA, LRATD1, ITPR2, CRYBG3, KLF8, RP11-386B1.1, YTHDC2, PPP1R2, GPBP1L1, KCNT2, EPPK1, CPEB3, BTAF1, PIK3CB, GNG12, TET3, C3orf52, KMT2E, CD2AP, FPGT-TNNI3K,
CLPX, ELMOD1, RNF149, SCAMP1, GCSAM, SHPRH, ZNF644, ZNF24, LNPEP, RCAN3, JMY, GNB4, MAP4K5, MED13, SNX13, HOOK3, CENPC, SLC28A3, SMARCA2, PIGN, MIER3, CLINT1, SIAH1, BRAF, TAPT1

Transcription factor: ZNF658 (zinc finger protein 658)
